Organism: Mus musculus
Source: CellMarker 2.0
Tissue: Aorta
Condition: normal

Marker genes (2):
- Bace2 (beta-site APP-cleaving enzyme 2): experiment (PMID 33846639)
- Clec11a (C-type lectin domain family 11, member a): experiment (PMID 33846639)

Cell type: Intermediate cell, Aorta
Papers: Defining the lineage of thermogenic perivascular adipose tissue. Nature metabolism 2021 (PMID 33846639)
